Organism: Mus musculus
Source: CellMarker 2.0
Tissue: Skin
Condition: normal

Marker genes (1):
- Crabp1 (cellular retinoic acid binding protein I): experiment (PMID 32990218)

Cell type: Upper Wound Fibroblast, Skin
Papers: Lef19 expression in fibroblasts maintains developmental potential in adult skin to regenerate wounds. eLife 2020 (PMID 32990218)
